PMC10242764-CCHTS-26-1560 SD1.pdf-5-RXRA RXRA
Homo sapiens, Enrichr library Rummagene transcription factors

Study: PMC10242764
Set type: gene sets mined from supplementary tables of open-access papers
Resource: https://rummagene.com/

Genes (24):
ADRA1A ADRA1B ADRB2 BAX BCL2 CASP3 CASP8 CASP9 CHEK1 CHRM1 CHRM2 DRD1 GABRA1 GABRA5 GABRB2 GABRB3 HSP90AA1 HSP90AA4P HTR2A MAP2 PDE3A PRKACA PTPN1 SLC6A4
